UNC80 (Homo sapiens): relations recorded in curated interaction databases

UNC80 interacts with AURKB (BioGRID) [PMID 31586073]; CALM2 (IntAct) [PMID 34929720]; COPS5 (IntAct/BioGRID) [PMID 21145461]; DCUN1D1 (IntAct/BioGRID) [PMID 21145461]; EGFR (BioGRID) [PMID 28065597]; GABARAP (IntAct) [PMID 20562859]; GABARAPL2 (IntAct) [PMID 20562859]; KIF14 (BioGRID) [PMID 31586073]; NALCN (IntAct) [PMID 34929720]; NALF1 (IntAct) [PMID 34929720]; TIMMDC1 (IntAct/BioGRID) [PMID 24344204]; TRIM33 (BioGRID) [PMID 31753913]; UNC79 (IntAct) [PMID 34929720]; ZNF687 (BioGRID) [PMID 22939629]; ZNF827 (BioGRID) [PMID 22939629].
UNC80 is in a complex with CALM2 (IntAct) [PMID 14681455, 33203861, 34929720, 35387979]; NALCN (IntAct) [PMID 14681455, 33203861, 34929720, 35387979]; NALF1 (IntAct) [PMID 14681455, 33203861, 34929720, 35387979]; UNC79 (IntAct) [PMID 14681455, 33203861, 34929720, 35387979].